COPII-coated vesicle budding
Canis lupus familiaris, Gene Ontology annotations

The evagination of an endoplasmic reticulum membrane, resulting in formation of a COPII-coated vesicle.

Identifier: GO:0090114
Parent terms: is a vesicle budding from membrane; part of endoplasmic reticulum to Golgi vesicle-mediated transport
Child terms with annotated genes: COPII vesicle coat assembly (9); COPII-coated vesicle cargo loading (14)
Aspect: biological process
Evidence codes: IEA electronic annotation

Genes annotated directly (3):
- SEC13 (SEC13 homolog, nuclear pore and COPII coat complex component): involved in, IEA
- SEC23B (SEC23 homolog B, COPII coat complex component): involved in, IEA
- VAPB (VAMP associated protein B and C): involved in, IEA

Further genes annotated to more specific terms (19):
- TBC1D20 (TBC1 domain family member 20)
- SEC23A (SEC23 homolog A, COPII coat complex component)
- RAB1A (RAB1A, member RAS oncogene family)
- SAR1A (secretion associated Ras related GTPase 1A)
- SEC24B (SEC24 homolog B, COPII coat complex component)
- SAR1B (secretion associated Ras related GTPase 1B)
- SEC24D (SEC24 homolog D, COPII coat complex component)
- LRRK2 (leucine rich repeat kinase 2)
- MIA3 (MIA SH3 domain ER export factor 3)
- SEC24C (SEC24 homolog C, COPII coat complex component)
- MAPK15 (mitogen-activated protein kinase 15)
- PREB (prolactin regulatory element binding)
- TFG (trafficking from ER to golgi regulator)
- SEC31B (SEC31 homolog B, COPII coat complex component)
- SEC24A (SEC24 homolog A, COPII coat complex component)
- SEC31A (SEC31 homolog A, COPII coat complex component)
- SURF4 (surfeit 4)
- PEF1 (penta-EF-hand domain containing 1)
- SEC16A (SEC16 homolog A, endoplasmic reticulum export factor)
